Organism: Homo sapiens
Source: Enrichr library Rummagene signatures
Set type: gene sets mined from supplementary tables of open-access papers
Resource: https://rummagene.com/

Labelled up (93):
- AFAP1L2 (actin filament associated protein 1 like 2)
- AHNAK (AHNAK nucleoprotein)
- ALPK2 (alpha kinase 2)
- ANKRD37 (ankyrin repeat domain 37)
- APLNR (apelin receptor)
- ARRDC3 (arrestin domain containing 3)
- ATP2B1 (ATPase plasma membrane Ca2+ transporting 1)
- BIN1 (bridging integrator 1)
- BMP4 (bone morphogenetic protein 4)
- BOC (BOC cell adhesion associated, oncogene regulated)
- CCNG2 (cyclin G2)
- CD1D (CD1d molecule)
- CDH11 (cadherin 11)
- CFC1 (cryptic, EGF-CFC family member 1)
- CFC1B (cryptic, EGF-CFC family member 1B)
- CITED2 (Cbp/p300 interacting transactivator with ED-rich tail 2)
- COLEC12 (collectin subfamily member 12)
- CYP1B1 (cytochrome P450 family 1 subfamily B member 1)
- DIO3 (iodothyronine deiodinase 3)
- DLC1 (DLC1 Rho GTPase activating protein)
- DLX2 (distal-less homeobox 2)
- DOK4 (docking protein 4)
- DOK6 (docking protein 6)
- DUSP6 (dual specificity phosphatase 6)
- DYNC1I1 (dynein cytoplasmic 1 intermediate chain 1)
- FAM13A (family with sequence similarity 13 member A)
- FAM89A (family with sequence similarity 89 member A)
- FBN2 (fibrillin 2)
- FOXF1 (forkhead box F1)
- FZD10 (frizzled class receptor 10)
- GABRP (gamma-aminobutyric acid type A receptor subunit pi)
- GADD45A (growth arrest and DNA damage inducible alpha)
- GATA2 (GATA binding protein 2)
- GNG2 (G protein subunit gamma 2)
- GYPA (glycophorin A (MNS blood group))
- GYPB (glycophorin B (MNS blood group))
- GYPE (glycophorin E (MNS blood group))
- HAND1 (heart and neural crest derivatives expressed 1)
- HAPLN1 (hyaluronan and proteoglycan link protein 1)
- HECW2 (HECT, C2 and WW domain containing E3 ubiquitin protein ligase 2)
- HEY1 (hes related family bHLH transcription factor with YRPW motif 1)
- HHIPL2 (HHIP like 2)
- HOXB2 (homeobox B2)
- HOXB3 (homeobox B3)
- HOXB5 (homeobox B5)
- HOXB6 (homeobox B6)
- HS3ST3B1 (heparan sulfate-glucosamine 3-sulfotransferase 3B1)
- IRS1 (insulin receptor substrate 1)
- ISL1 (ISL LIM homeobox 1)
- ITGA9 (integrin subunit alpha 9)
- LIPG (lipase G, endothelial type)
- LIX1 (limb and CNS expressed 1)
- LMO2 (LIM domain only 2)
- MESP1 (mesoderm posterior bHLH transcription factor 1)
- MSX1 (msh homeobox 1)
- MSX2 (msh homeobox 2)
- MXI1 (MAX interactor 1, dimerization protein)
- MYL4 (myosin light chain 4)
- NEDD9 (neural precursor cell expressed, developmentally down-regulated 9)
- NPY1R (neuropeptide Y receptor Y1)
- NRG1 (neuregulin 1)
- PCDH17 (protocadherin 17)
- PLCB1 (phospholipase C beta 1)
- PMP22 (peripheral myelin protein 22)
- PPFIA4 (PPFI scaffold protein A4)
- PTPRD (protein tyrosine phosphatase receptor type D)
- RABL6 (RAB, member RAS oncogene family like 6)
- RCSD1 (RCSD domain containing 1)
- RGS13 (regulator of G protein signaling 13)
- SALL1 (spalt like transcription factor 1)
- SETBP1 (SET binding protein 1)
- SIDT2 (SID1 transmembrane family member 2)
- SLC36A4 (solute carrier family 36 member 4)
- SMAD6 (SMAD family member 6)
- SOX7 (SRY-box transcription factor 7)
- SOX9 (SRY-box transcription factor 9)
- SPATA7 (spermatogenesis associated 7)
- ST3GAL6 (ST3 beta-galactoside alpha-2,3-sialyltransferase 6)
- STARD4 (StAR related lipid transfer domain containing 4)
- TBX3 (T-box transcription factor 3)
- TCF4 (transcription factor 4)
- TFAP2A (transcription factor AP-2 alpha)
- TIPARP (TCDD inducible poly(ADP-ribose) polymerase)
- TMEM185A (transmembrane protein 185A)
- TMF1 (TATA element modulatory factor 1)
- TMOD1 (tropomodulin 1)
- TNFRSF19 (TNF receptor superfamily member 19)
- TSPAN5 (tetraspanin 5)
- WNT5A (Wnt family member 5A)
- WSB1 (WD repeat and SOCS box containing 1)
- ZC2HC1A (zinc finger C2HC-type containing 1A)
- ZNF395 (zinc finger protein 395)
- ZNF516 (zinc finger protein 516)

Set: PMC2258184-gb-2007-8-11-r240-S5.xls-up Regulated ES To EB-Symbol
Study: PMC2258184
